# HMGA1 (high mobility group AT-hook 1)

Organism: Homo sapiens
Source: ChEA3 tissue library, upper GI
Content: genes co-expressed with the factor in samples of this tissue

Co-expressed genes (300):
PKM, EIF5A, YWHAG, CCT5, RP11-274B21.4, ULBP3, GJA3, EIF4H, SCD, ARF3, YBX1, HOXD11, KLK6, SSTR5, VAX2, CAPN1, FSCN1, RANGAP1, YBX1P2, CDH3, AHCY, PFN1, PDIA3, NEK2P4, PSPHP1,
RP11-500M8.7, AL021546.6, FERMT1, COL17A1, SLC9A3P2, XRCC6P2, IRAK1, ANXA2P1, HDGF, EEF1A1P16, FOXM1, CCT3, GEMIN8P4, KLK14, EGFR, TSSK6, MYBL2, RP11-989E6.13, TIGD3, RCC2, MT-CO1, ALG1L6P, LGALS3BP, C1QL4, FASN,
IQCJ-SCHIP1, HMX1, SSU72L5, VOPP1, PADI3, TVP23C-CDRT4, SLC25A5P5, TEX19, KRT9, SSU72L2, CS, YWHAZP2, ARTN, GOT2, RP11-262H14.5, CCT6A, PPIAP9, SRP9P1, ADGRG1, HOXD13, POTEF, INHA, KRT8P14, NUP210, RP5-961K14.1,
HNRNPA1P8, KRT8P13, ACTBP1, APH1A, GAPDH, MCM7, ALDOA, VAV2, UBQLN4P1, POM121, CRYBB2, KCNJ5-AS1, BNIP3P11, CCT5P2, ALX4, XRCC6, RP11-244F12.1, TLX1, PRPS1P2, CDC25B, MYOF, TKT, TPM3, HSPE1P3, RANP1,
LMNB1, FAM53A, HNRNPA3P12, HOXD12, G6PD, MTSS2, TPD52L2, HSPD1, ATP5F1B, RP11-146E13.5, GAPDHP38, RPS6KA4, HNRNPA3P10, FAM201B, KRT8P48, CHCHD2P8, WNT3A, RP11-603B24.2, MROH6, KRT18P28, GAPDHP69, PAX7, MMP14, MSN, GPC1,
KPNA2, LDHA, LHX3, RP4-641G12.4, ABHD17AP4, NECAB2, RPS2P5, TAGLN2, AC005336.4, PSMD2, DUSP5P1, MYH9, GAPDHP65, MTX1LP, EIF4G1, ACTR2, HNRNPA1P26, NSUN2, ANKRD52, RPN2, AC018641.7, KLK9, PKMP5, ANXA8, GAPDHP58,
AGRN, SEPTIN9, UCN2, SPANXA1, SPANXA2, POTEKP, UNC13D, AC090945.1, SLC25A5, SPANXC, SUMF2, RP11-61N20.3, RPL9P29, RP11-571M6.15, ITGB4, VSTM5, ARHGDIA, RP11-216L13.21, KRT74, CHCHD2, SENP3-EIF4A1, GTF2IP5, PLS3, NOP2, CCDC71,
WNT7B, RP11-5P18.10, HOXC10, TUBB2BP1, EIF3B, EIF4A1P7, TSSK5P, MARS1, RANP6, RP11-540B6.2, NRG1, RP11-447H19.1, OAS3, ISY1-RAB43, AJUBA, SNRPFP1, ESPNL, BNC1, NUP188, ACTG1P15, GARS1, SAPCD2, MYBBP1A, SH2D2A, NCAPD2,
STIP1, NOLC1, LAMA5, GOLGA8K, ACTBP2, CLSTN1, ELF4, CSE1L, EIF4A1P10, FIBCD1, GANAB, U2AF2, AC011290.5, POLD2P1, SCDP1, CHMP4B, PSME2P2, KRT8P8, PRNP, NACC1, LPCAT1, RP11-598P20.3, CHCHD2P2, HOXC13, NUCLEOLIN,
ATXN2L, HMGA1P1, NSMF, NKX1-2, PDLIM1, NONO, AC078899.1, XRCC6P5, KRT8P7, YWHAZP4, PLK1, HSPE1-MOB4, SLC3A2, HSP90AB1, PXN, POLR2A, EIF3C, PGAM1, IARS2, ANKRD63, AC002985.3, ZNF572, SHMT2, ACTL8, HTR6,
XPOT, DARS2, KRT8P32, SNRPB, PCNPP1, HMGA1P8, TUBB4B, HOXC9, HNRNPA1P28, TFDP1, HNRNPA1P59, SLC1A5, RBMXP2, PPP1R26, CCT7, ITGA6, NHSL3, ATP1A1, CYP2F2P, RP11-343C2.11, ANXA2P3, SPANXD, RP11-630I5.1, AGPAT2, ANLN,
TPI1P2, ANXA2, EIF5AP4, SPR, HSPD1P5, TPX2, HSFX1, RP11-34P13.16, LAMP1, SLC7A8, B4GALT5, OXCT2, APOBEC3B, EEF1A1P26, LAPTM4B, PKDREJ, CD276, HNRNPA3P1, ACTB, SACK1H, TOMM34, MATN3, CTD-2033A16.2, SLC25A5P1, SURF4
